# ZNF362 (zinc finger protein 362)

Organism: Homo sapiens
Source: ChEA3 tissue library, breast
Content: genes co-expressed with the factor in samples of this tissue

Co-expressed genes (300):
RCC2P8, AC009892.2, ST6GALNAC6, CTC-425K20.1, PLEKHG5, AXIN1, GAS2L1, DUX4L37, RP11-81A22.5, KRT8P27, OR6K6, AC068042.1, OR4C3, NANOGP7, STK25P1, NT5C1A, RP11-560A7.1, KRTAP9-7, CTD-2533K21.2, RP1-48J14.1, CTD-3187F8.12, OR10AH1P, ATP5PBP6, RP11-541H12.1, UNC93B8,
RP11-174E22.2, RP11-815I9.3, RP11-166N6.1, RP11-182E14.1, CCT8L2, RP11-211N8.6, RP11-106M3.2, LL22NC03-22A12.9, RP11-339B21.8, GU182352.1, AC005255.5, RESP18, RP11-162O12.1, BEND5, SOCS2P1, IGLVIVOR22-2, CICP5, RP11-452D2.1, HAUS8P1, HMGN2P28, RP11-314N2.2, AC008746.10, CEACAM21, FDPSP8, RP11-552O4.2,
RP13-254B10.1, RP11-66N11.6, ATG14, CT47A6, RP11-192B18.1, RP11-12P19.2, IZUMO4, MTCYBP19, PVALEF, TRPC7, BECN2, GS1-466O4.3, LL22NC03-48A11.14, AC005034.2, PRSS46P, RP11-26C10.1, DUX4L17, SDCBP2P1, RP11-486E2.1, OR3A3, RP11-196G18.1, B3GNT6, WIZP1, FKBP4P2, EXOSC4,
DUX4L27, MTND6P19, SYN2, RPL23AP14, DUX4L26, H2BW2, ST7L, RP11-312J18.7, KRTAP6-1, CCER1, OR6B1, OR6Q1, RP11-591L14.1, CABP2, RP11-235P11.1, CICP26, ST13P11, IGLV2-28, CCT8L1P, UGT1A13P, SPAG11A, MAF1, PRDX2P1, RP13-177J6.3, AARS1P1,
CLCNKB, OR4C45, COX15, SLC25A3P1, KY, AMMECR1LP1, HMGN1P32, TMEM198, TMED10P2, CIMAP1D, ACE3P, RPL36AP39, REN, RP1-102E24.6, DLGAP3, AC027612.1, SOAT2, OR51F1, UNC93B2, CTC-339O9.2, SLC4A3, NOP56P2, RP11-335L23.2, AC016700.4, RGS8,
OR3A2, RP11-568G11.5, OR52H1, RP11-188C12.2, HLA-DQB3, RP11-309L24.6, TRPC3, KRT18P50, THRA, AC093724.2, RP11-231I13.2, LIN28AP2, GS1-124K5.9, RP11-147K6.1, RP11-820I16.2, JAKMIP2, PPP2R3B, RBM22P5, SLC31A1P1, NALF2, SLC22A13, RP11-322N21.2, RP1-52J10.9, ECM1P1, CEACAM16,
CA10, AC139143.2, AC008694.3, CCIN, OR13E1P, RPS4XP1, ASPG, RP11-281P11.1, MYLK2, WBP1LP7, RP11-76N22.1, RP11-46A10.6, ATP6V0CP1, EFCAB14P1, OR4A15, VPS16, RP11-872D17.8, OR2AI1P, ELOCP24, DUX4L35, BOLL, CLDN17, KIAA0586, AC092610.12, FER1L5,
SLC25A6P5, HINT2P1, RP11-478C6.1, VSTM5, RP11-718M20.5, RP3-431P23.2, USP49, MKRN2OS, CTD-3051L14.14, KAT5, KB-1517D11.2, KRT8P42, FGFR3P1, ADRB3, C1QL1P1, RP11-481L19.2, NTF3, BICD1P1, PHF2P2, RP11-270M14.1, RP11-291C6.1, RSBN1, KRI1, PPIAP13, GFRA3,
YPEL5P1, OR11I1P, GSTO3P, PRRT1, OR4C10P, MBOAT4, KRT78, USP17L4, CH507-254M2.5, GALR2, RP11-501H19.2, RP11-80F22.8, GXYLT1P4, RP11-626I20.1, WI2-2118C23.2, TRIM7, RP11-84O12.3, PSMC1P6, ABHD17AP8, SLC17A8, RP11-51E20.1, EXOC7P1, FAM166AP4, AC091813.2, HTR3A,
PSMC1P3, MYL6BP1, RPL7L1P11, GNL2P1, AC103563.7, CPXM1, ULK4P2, TRIM51FP, TEX22, CATIP, RP11-692E14.1, SCTR, TNK1, KIF25, FBXO10, TRAV20, AMN, PABPC5, PLA2G5, AC008268.2, NR2E3, ZSCAN5C, ADGRA1, RP11-88I21.1, RP11-1081L13.5,
RP3-461F17.2, SLC66A2, RP11-342F21.1, OR5D18, CAV3, RPS3AP50, KRT33B, SLC10A2, YBX1P7, OR9G1, IGHVII-53-1, RP11-40A7.2, PIM1, RP11-390F4.2, DNAAF8, OR4K12P, RCBTB2P1, SPMIP6, OR7E46P, ZNF705D, CTAG1B, RXFP3, MAPKAPK2, CBLN3, CCDC200,
GAPDHP44, KRT8P31, DUX4L34, VTI1BP3, MOG, SNX19P1, RS1, MROH4P, FAM166AP7, VPREB1, AC007559.1, DNAI2, SLC27A3, CACNA2D2, NHERF4, EFNB3, RP11-857B24.3, TSNARE1, CH17-262O2.1, TMEM151B, CLUHP8, PRSS30P, GNGT2, CTA-268H5.9, RP11-20I6.1
